Organism: Homo sapiens
Source: Harmonizome dataset GeneRIF Biological Term Annotations
Set type: biological term
Association: gene-biological term associations from literature-supported statements describing functions of genes
Measurement: association by literature curation

Genes (7):
LAT2, VEGFA, KDR, TGFBR3, NPR1, NECTIN4, CD3D

Gene list: membranedistal
